anterior gonad arm
Caenorhabditis elegans, WormBase anatomy annotations

anterior lobe of the bi-lobbed hermaphrodite gonad.

Identifier: WBbt:0005374
Parent terms: is a Tissue; part of hermaphrodite gonad
Child terms with annotated genes: gon_herm_dtc_A (372); anterior spermatheca (283); anterior spermathecal-uterine junction (13); anterior gonadal sheath cell (155)
Further genes annotated only to more specific terms: 730

Genes expressed here (4):
- ztf-7 (Zinc finger protein ztf-7): WBPaper00041419
- tat-2 (Phospholipid-transporting ATPase): WBPaper00032240
- tat-4 (Phospholipid-transporting ATPase): WBPaper00032240
- sygl-1 (Ecdysone-induced protein 74EF): WBPaper00050094; WBPaper00051420

Genes expressed here: WBPaper00050094 (22):
- puf-9 (PUM-HD domain-containing protein)
- mek-1 (Dual specificity mitogen-activated protein kinase kinase mek-1)
- apa-2 (AP-2 complex subunit alpha)
- coh-1 (Rad21/Rec8-like protein C-terminal eukaryotic domain-containing protein;Rad21_Rec8 domain-containing protein)
- epn-1 (ENTH domain-containing protein)
- gas-1 (putative NADH dehydrogenase)
- mbk-1 (Dual specificity tyrosine-phosphorylation-regulated kinase mbk-1)
- F20D1.3 (Protein Skeletor)
- tag-123 (Transmembrane 9 superfamily member)
- lin-15B (Protein lin-15B)
- pkhm-2 (PH domain-containing protein;RUN domain-containing protein)
- acdh-7 (Medium-chain specific acyl-CoA dehydrogenase, mitochondrial)
- nhr-48 (Nuclear hormone receptor family member nhr-48;Nuclear receptor domain-containing protein)
- R08E3.3 (CCDC22 N-terminal domain-containing protein)
- tbc-1 (TBC1 domain family member 23)
- suca-1 (Succinate--CoA ligase)
- rme-6 (Receptor-mediated endocytosis protein 6)
- Y54F10BM.3 (Tyrosine-protein phosphatase domain-containing protein)
- lst-1 (Lateral signaling target 1 protein)
- flwr-1 (Calcium channel flower)
- gln-6 (glutamine synthetase)
- sft-4 (Surfeit locus protein 4 homolog)
